Transcription factor: ZNF433 (zinc finger protein 433)
Species: Homo sapiens
Database: ChEA3 tissue library, cervix
Content: genes co-expressed with the factor in samples of this tissue

Co-expressed genes (300):
TNFRSF13B, ZNF582, MT1A, RPL23AP58, MT1B, MT1M, RP11-75L1.2, PGF, GUCY1B1, ARHGAP20, RP11-819M15.2, MYRIP, RPL23P10, RP11-681N23.1, HMGB1P20, MMP8, RPL21P43, CTD-2349P21.1, AC006994.1, ZNF701, MRPL49P1, RP11-713H12.2, NPM1P5, EIF2S2P3, PDC,
FDCSP, SOWAHA, CTD-2666L21.2, NPM1P14, RPS19P3, SETP8, EEF1DP1, ADAP1, YWHAZP4, ZBTB18, RP11-488L18.1, RAB6D, RPL23AP65, AC111155.1, CIR1P1, RP11-293D9.2, ANKRD34B, RP11-40H20.5, RPL7P45, RP11-640M9.4, SRSF10P1, ADAM30, UCP1, UBTFL8, RPS3AP54,
NPM1P52, RP1-95L4.3, AC007229.3, RP4-792G4.3, CICP19, SNRPEP6, RPL23AP70, CTA-215D11.4, RP11-876N24.1, RP11-214N15.5, RPS26P28, RPL7P8, AC006994.3, RP11-667K14.8, MTATP8P2, MTCO1P53, NIFKP6, MT1X, RP5-1118D24.2, NSUN3, RP4-785G19.2, RP11-15E18.5, ZPLD1, NBPF25P, LILRA4,
SAMM50P1, RP11-461G12.2, RP11-529H22.1, RNF183, SETP10, GOLGA6L7, RP11-473O4.1, RP3-347M6.1, RPS4XP7, KRR1P1, MTATP6P2, ZFAND2A, NHLH2, DDX43, TMEM74B, RP11-432F4.2, TPMTP1, TXNP3, ADAMTSL2, AC243756.1, RPS4XP20, ZNF663P, GPATCH11, RP11-400K9.1, OR7E37P,
IRGM, RP11-248E9.7, RP11-851M3.1, NRG3, HLA-DPA2, RPS3AP22, SINHCAFP2, RP11-64C12.3, RP11-630I5.1, GRM1, SNAPC1, PHF11, LRIF1, RP11-255H23.2, MT1G, ZNF93, ZNF585B, RP11-317B17.3, UBBP1, BMP3, ZNF649, ENTPD3, IGHVII-44-3, TSLP, LIX1,
ZNF165, RPS4XP22, SDAD1P1, RP11-383F6.1, FOLH1, FBXW7, ULBP2, PBOV1, FSIP1, NEK11, RPL21P28, HMGB1P13, UNC45B, MORC3, RP11-436J20.1, TMPRSS12, RP3-468K18.5, TRIM36, SLIT1, HSPH1, HAUS2, UBBP4, SIGLEC5, ZNF563, SLC9A9,
RP11-190C22.1, TG, EIF1AXP1, HTR2A, RADIL, RPL12P21, CTB-50E14.5, RPL35AP33, S1PR3, STEAP2, CCDC162P, CTB-134H23.2, FCRL1, ABI1, C16orf95, RPL31P61, FAM133CP, CH17-472G23.4, RP11-705C15.2, PLA1A, ZFP82, KBTBD8, CACYBPP2, GRIN2B, ZNF681,
PAQR3, P2RX7, DNAJB6, AKIRIN2, RP11-428J1.2, PAOX, TEX14, RP11-889L3.1, ARRDC4, RP11-10G12.1, GM2A, RPS18P9, RP4-591B8.2, SLC25A53, C5, RPL7P56, RPL19P13, LRFN3, EEF1A1P9, PCDHGA9, SOX5, RPL10P1, INTS6L, SLC22A16, C21orf91,
CRHR2, RP11-133K1.1, TUT7, ZNF254, BTF3P5, RP11-259P15.1, PRDM2, AC105339.1, RPL5P14, PLD5, GAL3ST1, MNAT1, USP38, COL6A4P1, RP11-597G23.1, NALCN, RPS11P5, STX18, PUS10, RP11-130L8.3, FMO4, PTPRVP, RP3-406A7.3, M1AP, FANCF,
RP11-119F7.3, AC004980.9, MINDY2, FAM184A, RP11-1012A1.4, MICOS10-NBL1, HNRNPA1P32, RP11-941H19.1, SLC22A1, RP11-561B11.2, PIH1D2, C16orf89, RBM22P2, GCKR, ZHX2, TMEM51, RP11-57C19.2, ADAMTS7P4, RPL23AP43, RP11-144L1.8, MAGI2, RP11-163G10.2, PRR23C, STK17B, IZUMO1,
ZNF267, ZNF599, TF, RP11-543P15.1, HSP90AA2P, CYSLTR2, RPL7P51, WASHC2C, MYEF2, MROH8, ZNF595, RP4-775C13.1, FTH1P1, N4BP2, RRN3P2, PARP11, ZSCAN26, CSRP3, LILRA2, ZNF555, CIMAP1C, LRRFIP1P1, GRM6, EIF2S2P5, MDS2,
FRMD4A, UTS2B, DENND2C, RGCC, AC012065.5, GLB1L, RP11-435I10.4, PIN4P1, MT1H, AKT3, RETN, CYP4F62P, C3orf38, MTCO3P5, SGMS2, RP11-15H20.8, CCDC148, QTMAN, CLIC2, HDX, SNAP23, ZFP91-CNTF, PWWP2A, DKK2, FNIP2
